# hodgkin's lymphoma

Organism: Homo sapiens
Source: Harmonizome dataset GWASdb SNP-Disease Associations
Set type: disease
Association: gene-disease associations by manual GWAS curation
Measurement: genetic association by data aggregation from genome-wide association and other genetic association studies

A lymphoma that is marked by the presence of a type of cell called the Reed-Sternberg cell. (Human Disease Ontology, DOID_8567)

Genes (37):
- PBX2 (PBX homeobox 2)
- HLA-DRA (major histocompatibility complex, class II, DR alpha)
- HSPA1B (heat shock protein family A (Hsp70) member 1B)
- LY6G6C (lymphocyte antigen 6 family member G6C)
- PRRC2A (proline rich coiled-coil 2A)
- COL11A2 (collagen type XI alpha 2 chain)
- BAG6 (BAG cochaperone 6)
- IL13 (interleukin 13)
- VWA7 (von Willebrand factor A domain containing 7)
- LY6G6E (lymphocyte antigen 6 family member G6E (pseudogene))
- PVT1 (Pvt1 oncogene)
- MICB (MHC class I polypeptide-related sequence B)
- BTNL2 (butyrophilin like 2)
- CCHCR1 (coiled-coil alpha-helical rod protein 1)
- NOTCH4 (notch receptor 4)
- CENPQ (centromere protein Q)
- CFAP58 (cilia and flagella associated protein 58)
- CAST (calpastatin)
- LOC100287329 (uncharacterized LOC100287329)
- TSBP1 (testis expressed basic protein 1)
- HLA-DQA2 (major histocompatibility complex, class II, DQ alpha 2)
- NFKBIL1 (NFKB inhibitor like 1)
- ABHD16A (abhydrolase domain containing 16A, phospholipase)
- NCR3 (natural cytotoxicity triggering receptor 3)
- HCG23 (HLA complex group 23)
- FOXP1 (forkhead box P1)
- JAKMIP3 (Janus kinase and microtubule interacting protein 3)
- LPP (LIM domain containing preferred translocation partner in lipoma)
- MME (membrane metalloendopeptidase)
- PRDM10 (PR/SET domain 10)
- SCG3 (secretogranin III)
- GPANK1 (G-patch domain and ankyrin repeats 1)
- POLR1HASP (POLR1H antisense, pseudogene)
- FGGY (FGGY carbohydrate kinase domain containing)
- ADAMTS9 (ADAM metallopeptidase with thrombospondin type 1 motif 9)
- RECQL (RecQ like helicase)
- AHI1 (Abelson helper integration site 1)

Link: http://jjwanglab.org/gwasdb/gwasdb2/gwasdb2/go_trait/DOID:8567
